# Immunosuppressive neutrophil, Plasma

Organism: Homo sapiens
Source: CellMarker 2.0
Tissue: Plasma
Condition: normal

Marker genes (2):
- ANXA1 (annexin A1): experiment (PMID 34782790)
- ARG1 (arginase 1): experiment (PMID 34782790)

Papers: Dexamethasone modulates immature neutrophils and interferon programming in severe COVID-19. Nature medicine 2021 (PMID 34782790)
